Organism: Caenorhabditis elegans
Source: WormBase anatomy annotations

Genes expressed here (43):
- era-1 (Embryonic mRna (mRNA) Anterior): WBPaper00046598 | enriched, WBPaper00046691
- nhr-2 (Nuclear hormone receptor family member nhr-2): WBPaper00002779
- par-6 (Partitioning defective protein 6): WBPaper00003385
- plk-1 (Serine/threonine-protein kinase plk-1): WBPaper00053233
- dnc-1 (Dynactin subunit 1;Dynein associated protein domain-containing protein): WBPaper00003225 | enriched, WBPaper00046691
- glp-1 (glp-1/Notch intracellular domain): WBPaper00001941
- mes-3 (Polycomb protein mes-3): WBPaper00005019
- apx-1 (Anterior pharynx in excess protein 1;Delta-like protein;EGF-like domain-containing protein): WBPaper00002479
- skn-1 (BZIP domain-containing protein;Protein skinhead-1): WBPaper00001785
- wrm-1 (Armadillo repeat-containing protein wrm-1): WBPaper00026736
- tes-1 (uncharacterized protein): WBPaper00046691 | enriched, WBPaper00046691
- gpd-2 (Glyceraldehyde-3-phosphate dehydrogenase 2): WBPaper00046691
- gpa-16 (Guanine nucleotide-binding protein alpha-16 subunit): WBPaper00005822
- mrg-1 (Mortality factor related protein 1): WBPaper00028985
- pos-1 (RNA-binding protein pos-1): WBPaper00003382
- neg-1 (Negative Effect on Gut development): WBPaper00046691; WBPaper00046960 | enriched, WBPaper00041506; WBPaper00046691
- mix-1 (Mitotic chromosome and X-chromosome-associated protein mix-1): WBPaper00002999
- mex-6 (Zinc finger protein mex-6): WBPaper00028569
- scc-1 (Sister chromatid cohesion protein 1): WBPaper00005937
- hcp-1 (HoloCentric chromosome binding Protein): WBPaper00003772
- plp-1 (Transcriptional activator plp-1): WBPaper00032400
- set-3 (SET domain-containing protein 3): WBPaper00046691
- oma-2 (CCCH-type zinc finger protein oma-2): WBPaper00005930
- bub-1 (Mitotic checkpoint serine/threonine-protein kinase bub-1): WBPaper00005281
- ooc-5 (Torsin-like protein): WBPaper00005005
- B0495.7 (Putative endoplasmic reticulum metallopeptidase 1-A): WBPaper00046691
- mex-3 (Growth-regulating factor;K Homology domain-containing protein): WBPaper00002572; WBPaper00002922; WBPaper00046691 | enriched, WBPaper00041506; WBPaper00046691
- pir-2 (TYR_PHOSPHATASE_2 domain-containing protein;putative tyrosine-protein phosphatase pir-2): WBPaper00005281
- inx-3 (Innexin-3): WBPaper00005835
- cyb-3 (G2/mitotic-specific cyclin-B3): WBPaper00050960
- sld-2 (Ribosome biogenesis protein NOP53): WBPaper00060777
- ftt-2 (14-3-3 domain-containing protein;14-3-3-like protein 2): WBPaper00002793
- spn-4 (RRM domain-containing protein): WBPaper00005822
- pal-1 (Homeobox protein pal-1): WBPaper00002573
- sun-1 (Sun domain-containing protein 1): WBPaper00006526
- tres-1 (Treslin STD domain-containing protein): WBPaper00060777
- hlh-2 (Helix-loop-helix protein hlh-2): WBPaper00002826 | enriched, WBPaper00046691
- unc-59 (Septin): WBPaper00058988
- klp-16 (Kinesin motor domain-containing protein): WBPaper00003965
- oma-1 (CCCH-type zinc finger protein oma-1): WBPaper00005930
- gld-1 (Female germline-specific tumor suppressor gld-1): WBPaper00002610
- hcp-3 (Histone H3-like centromeric protein hcp-3): uncertain, WBPaper00005281
- par-3 (PDZ domain-containing protein;Partitioning defective protein 3): WBPaper00002346 | enriched, WBPaper00041506

Genes expressed here: enriched, WBPaper00041506; WBPaper00046691 (4):
hmp-2 erm-1 gtf-2H4 E02H4.6

Genes expressed here: enriched, WBPaper00041506 (6):
- T21B10.4 (uncharacterized protein)
- ZK1127.6 (pseudo)
- hsp-4 (Endoplasmic reticulum chaperone BiP homolog;Heat shock 70 kDa protein D)
- mig-5 (Segment polarity protein dishevelled homolog mig-5)
- Y59A8B.12 (MATH domain-containing protein)
- sca-1 (Calcium-transporting ATPase)

Genes expressed here: enriched, WBPaper00046691 (70):
- C17H11.4 (FERM domain-containing protein)
- C37C3.9 (BTB domain-containing protein)
- pigv-1 (GPI mannosyltransferase pigv-1)
- R09A8.2 (Dentin sialophosphoprotein-like)
- Y69H2.3 (Follistatin-like domain-containing protein;TIL domain-containing protein)
- C52B9.8 (Methyltransferase-like protein 13)
- F02H6.2 (DUF4200 domain-containing protein)
- Y48G10A.1 (S-formylglutathione hydrolase)
- T24E12.1 (HMG box domain-containing protein)
- C50B6.3 (DUF3452 domain-containing protein)
- Y39G10AR.9 (WD_REPEATS_REGION domain-containing protein)
- age-1 (Phosphatidylinositol 3-kinase age-1)
- dpf-3 (Dipeptidyl Peptidase Four (IV) family)
- Y54F10AM.11 (BTB domain-containing protein)
- ape-1 (Apoptotic enhancer 1 protein)
- C17G10.1 (uS12 prolyl 3-hydroxylase)
- C50E3.13 (uncharacterized protein)
- pkn-1 (protein kinase C)
- cht-1 (putative endochitinase)
- epg-2 (Ectopic P granules protein 2)
- apa-2 (AP-2 complex subunit alpha)
- gon-2 (LSDAT_euk domain-containing protein;Transient receptor potential channel)
- dock-11 (DOCKER domain-containing protein;PH domain-containing protein)
- lem-3 (Ankyrin repeat and LEM domain-containing protein 1 homolog)
- F14H3.4 (uncharacterized protein)
- D1069.3 (COP9 signalosome complex subunit 3;Hyccin)
- F52B5.2 (Protein kinase domain-containing protein)
- mrpl-50 (Large ribosomal subunit protein mL50)
- F14H3.6 (Non-structural maintenance of chromosomes element 4)
- exoc-7 (Exocyst complex component 7)
- frm-7 (FERM domain-containing protein)
- F40G12.11 (Glutamic acid-rich protein)
- mogs-1 (Mannosyl-oligosaccharide glucosidase)
- sma-1 (Spectrin beta chain)
- afd-1 (Afadin;FHA domain-containing protein;PDZ domain-containing protein)
- mct-5 (Major facilitator superfamily (MFS) profile domain-containing protein)
- cyy-1 (Cyclin-Y)
- cya-1 (G2/mitotic-specific cyclin-A1)
- pcaf-1 (histone acetyltransferase)
- K01G12.3 (Glutamic acid-rich protein)
- let-2 (Collagen alpha-2(IV) chain)
- erfa-1 (Eukaryotic peptide chain release factor subunit 1)
- dtmk-1 (Thymidylate kinase)
- sdz-30 (SKN-1 Dependent Zygotic transcript)
- mcat-1
- usp28 (USP domain-containing protein;putative ubiquitin carboxyl-terminal hydrolase K02C4.3)
- F16A11.1 (RING finger and SPRY domain-containing protein 1)
- C14C11.2 (YDG domain-containing protein)
- C44B9.3 (C2 domain-containing protein)
- Y32H12A.8 (WDR59/RTC1-like RING zinc finger domain-containing protein)
- M116.5 (Calponin homology domain-containing protein)
- lsd-1 (Lysine-specific histone demethylase)
- F14D7.2 (AF4/FMR2 family member lilli)
- F08F3.6 (F-box domain-containing protein)
- his-24 (Histone 24)
- syx-16 (t-SNARE coiled-coil homology domain-containing protein)
- aph-2 (Nicastrin)
- cyk-1 (WAPL domain-containing protein)
- Y5F2A.4 (C2H2-type domain-containing protein)
- aman-2 (Alpha-mannosidase)
- F23H11.4 (Rho-GAP domain-containing protein)
- unc-73 (CRAL-TRIO domain-containing protein;DH domain-containing protein;Rho guanine nucleotide exchange factor 26;Triple functional domain protein)
- Y53C10A.6 (uncharacterized protein)
- akt-1 (Serine/threonine-protein kinase akt-1)
- zip-8 (bZIP transcription factor 8)
- C50E3.12 (uncharacterized protein)
- dhhc-3 (Palmitoyltransferase)
- nob-1 (Homeobox protein nob-1)
- perm-5 (PERMeable eggshell)
- cdc-25.3 (M-phase inducer phosphatase cdc-25.3)

Structure: AB
Embryonic founder cell
Identifier: WBbt:0004015
Parent terms: is a somatic blastomere
